microRNA set: ATP generation from poly-ADP-D-ribose (GO:1990966)
Species: Rattus norvegicus
Database: miEAA, GO Annotations indirect mature

microRNAs (2):
- rno-miR-7a-5p
- rno-miR-7b
